Phenotype: endocytic vesicle
Species: Drosophila melanogaster
Database: FlyBase phenotype annotations (phenotypic class, or the anatomical structure affected)

Genes whose perturbation gives this phenotype (5):
- Rab5 (Rab5): Rab5<2> (germline clone) PMID:19050045
- Syngr (Synaptogyrin): Syngr<1> PMID:23238721
- spri (sprint): spri<6G1> (larval stage) PMID:30735514
- vap (vacuolar peduncle): vap<KS67> (larval stage) PMID:30735514
- ninaE (neither inactivation nor afterpotential E): ninaE<Δ356> PMID:16213818; ninaE<StoA> PMID:16213818
